# Chudley-McCullough syndrome

Organism: Homo sapiens
Source: GenCC gene-disease validity submissions

Genes (1):
- GPSM2 (G protein signaling modulator 2): moderate (autosomal recessive, Ambry Genetics); definitive (autosomal recessive, ClinGen) PMID:20602914 PMID:21348867; strong (autosomal recessive, Genomics England PanelApp); strong (autosomal recessive, Labcorp Genetics (formerly Invitae)) PMID:22578326 PMID:22987632; 3 more

Identifier: MONDO:0011411
